Organism: Homo sapiens
Source: Enrichr library Rummagene signatures
Set type: gene sets mined from supplementary tables of open-access papers
Resource: https://rummagene.com/

Labelled up (14):
ALB, ALG9, ATF2, C3, CYCS, FGF1, FGF2, KRT9, MAN2A2, NDUFA7, NSD3, PHYKPL, TPCN1, WDR41

Gene set: PMC9700269-mmc7.xlsx-Up Pathway2Protein-Gene Name
Study: PMC9700269
